Organism: Candida albicans SC5314
Source: Gene Ontology annotations
Aspect: biological process
Evidence codes: IBA biological aspect of ancestor

Genes annotated directly (1):
- KOG1 (ubiquitin-binding TORC1 subunit): involved in, IBA

Further genes annotated to more specific terms (16):
ASH1 CDC24 CDC5 CPH1 CPH2 EFG1 GLE1 HMO1 HST7 MAC1 MCM1 SNF5 STP1 SWI1 TEC1 WOR1

GO term: positive regulation of cell growth
Any process that activates or increases the frequency, rate, extent or direction of cell growth.
Identifier: GO:0030307
Synonyms: up regulation of cell growth; up-regulation of cell growth; upregulation of cell growth
Parent terms: is a regulation of cell growth; is a positive regulation of growth; is a positive regulation of cellular process
Regulates: positively regulates cell growth
Child terms with annotated genes: positive regulation of unidimensional cell growth (1); positive regulation of pseudohyphal growth (15)
